Organism: Mus musculus
Source: MSigDB 2026.2.Mm, GO biological process

Members (12):
Myo5b, Gripap1, Ap1s2, Bloc1s6, Dnm1l, Rab7, Btbd8, Itsn2, Ap3d1, Ap1g1, Bcl2l1, Itsn1

Set: GOBP_SYNAPTIC_VESICLE_RECYCLING_VIA_ENDOSOME
synaptic vesicle recycling via endosome
Exact source: GO:0036466
